Organism: Homo sapiens
Source: Enrichr library UK Biobank GWAS v1
Set type: genes mapped to variants associated with a trait
Resource: https://www.ukbiobank.ac.uk/tag/gwas/

Genes (86):
MAD1L1, BTN3A2, PCDH17, SCMH1, TTLL11, BARHL2, SORCS3, FANCL, TMEM182, MMS22L, PITX3, DCC, CAMKMT, GRIN2A, SGCZ, NEGR1, ATP6V0D2, LINGO1, BCL11A, NSUN3, ZNF804A, CENPC, PHF2, MTMR2, LCORL,
SEC61G, MACROD2, LUZP2, ARID5B, PRKD1, LONRF2, CCDC85A, CTNNA2, QRICH1, PFKFB4, H4C8, NOVA1, ELAVL2, MPHOSPH9, SUMF1, IP6K1, KANSL1, GPD2, FAM120AOS, RAB40A, PIK3C3, ERBB4, IP6K2, SEMA6D, RNF182,
UTRN, ZNF385D, FZD7, CDH8, PTGER3, FIP1L1, MDFIC, RALYL, SDCCAG8, PITPNM2, MEF2C, RHOA, ST3GAL3, G2E3, MLN, MECR, SMIM15, CNGB3, TANK, ELOVL7, TTC29, CADM2, AMIGO3, TSNARE1, RPS26,
SDK1, PALS2, PTPRF, ADGRL3, PPP2R2D, CLDN23, CALU, POM121C, STMND1, EXOC4, ARHGAP15

Gene set: A/AS levels or equivalent 6138 2
